Organism: Homo sapiens
Source: MSigDB 2026.2.Hs, Human Phenotype Ontology

Members (34):
PCBD1, AP2S1, CLDN16, DBH, CLDN19, CNNM2, SLC12A1, TRPM6, ALDOB, GNB2, EGF, CLCNKB, GABRA3, CASR, SLC12A3, CACNA1S, ATP1A1, CLDN10, FOXP3, CTNS, GCM2, GNA11, SARS2, RRAGD, BSND,
KCNJ1, FXYD2, CLCNKA, TBCE, KCNJ10, TIAM1, KCNJ18, PLVAP, POLRMT

Gene list: HP_ABNORMAL_CIRCULATING_MAGNESIUM_CONCENTRATION
Abnormal circulating magnesium concentration. Any deviation from the normal concentration of magnesium in the blood circulation. []
Exact source: HP:0004921
